# D-aspartate transmembrane transporter activity

Organism: Gallus gallus
Source: Gene Ontology annotations
Aspect: molecular function
Evidence codes: IEA electronic annotation

Enables the transfer of D-aspartate from one side of a membrane to the other.

Genes annotated directly (1):
- SLC1A1 (solute carrier family 1 member 1): enables, IEA

Identifier: GO:0140010
Parent terms: is a C4-dicarboxylate transmembrane transporter activity; is a D-amino acid transmembrane transporter activity
